# enterokinase deficiency

Organism: Homo sapiens
Source: Rat Genome Database disease ontology annotations
Evidence codes: EXP inferred from experiment; IAGP association of genotype and phenotype

An intestinal disease characterized by early-onset failure to thrive, edema, hypoproteinemia, diarrhea and fat malabsorption that has material basis in homozygous or compound heterozygous mutation in the TMPRSS15 gene on chromosome 21q21.1.

Genes annotated directly (1):
- TMPRSS15 (transmembrane serine protease 15): EXP from CTD; IAGP from ClinVar; IAGP from OMIM; 3 more

Identifier: DOID:0111667
Synonyms: congenital enterokinase deficiency; congenital enteropathy due to enteropeptidase deficiency; deficiency of enteropeptidase; enteropeptidase deficiency; TMPRSS15-RELATED CONDITION; TMPRSS15-RELATED DISORDERS
Parent terms: is a autosomal recessive disease; is a intestinal disease; is a inherited metabolic disorder
